# beta-N-acetylhexosaminidase activity

Organism: Candida dubliniensis CD36
Source: Gene Ontology annotations
Aspect: molecular function
Evidence codes: IEA electronic annotation

Catalysis of the hydrolysis of terminal non-reducing N-acetyl-D-hexosamine residues in N-acetyl-beta-D-hexosaminides.

Genes annotated directly (1):
- HEX1 (Hex1p): enables, IEA

Identifier: GO:0004563
Parent terms: is a hexosaminidase activity
